Gene set: wm115
Species: Homo sapiens
Database: Harmonizome dataset HPA Cell Line Gene Expression Profiles
Set type: cell line
Association: gene-cell line associations by differential expression of gene across cell lines
Measurement: gene expression by RNA-seq

High expression (797):
MOSMO, CERT1, FRMD8, ARSK, ZC3H7A, LGI4, ERCC1, CNP, SCFD2, HUS1, MFSD12, SSH1, PPP1R11, HJURP, ARHGEF11, SNX8, CDC73, SLC7A11, EXTL1, PSMA2, MICAL3, ZNF827, CADM4, TRAF1, HIVEP3,
GALNT2, DPY19L1, GAS7, TEKTIP1, EIF2AK4, CEP170, CLCC1, PTCH1, ST7L, CIT, HPS5, DBNL, MPZ, ST3GAL4, YWHAZ, ST8SIA5, CLDN20, KBTBD2, GALNT11, SEPTIN7, LOXL3, ITIH5, UBAP1, TAMALIN, TMEM168,
B4GALT6, PTAR1, PTPN12, FOXD2, TMTC2, PDGFA, COL8A1, SYNM, SELENOP, PRNP, HERPUD2, SCRG1, RHOC, IFNGR2, ANGPT2, AQP1, POLK, ABCB4, PFKFB4, MTPN, SMTN, ITPK1, RARB, RO60, MCAM,
SOX10, SLC35B2, LSAMP, HMG20B, TXK, SNX24, RAB8B, LAMP2, GAL3ST4, CTTNBP2NL, STARD13, SRGAP2, NGFR, STK10, SOAT1, FIGNL1, APOD, PCDHGA11, CREB3L2, GLB1L, KDELR2, GULP1, HERC2, FBXO7, SELENOW,
S100B, PLOD3, MMP1, MMP17, SPRED1, PCDHGA6, F2R, FRMD5, SCRN1, SNX10, TNFRSF10D, TAF13, STK32B, WSB2, SYNC, SDC3, ZBED11, KRCC1, FAM78B, MAGED2, RCAN1, INTS15, MIA, SRI, ZNF697,
IFFO1, C1orf198, NFATC2, DTYMK, PLXNB3, CTHRC1, CKAP2L, AFAP1L1, PLP1, UCN2, SNAI1, TMPRSS5, DSTYK, CDC42EP3, OSBPL3, PHC2, GPSM2, SLC6A6, SASH1, TAFA2, IMMP2L, EDNRB, GINS4, COL10A1, ITGB3,
STARD3NL, ANLN, ETV3, TMEM106B, LEMD2, BIN3, BTN2A1, BCAS2, CYTH3, SHC4, FRMD4A, GAS2L3, ITGA11, TNS3, RDX, SH2B3, PPFIBP1, RFTN2, ENDOD1, EXOC2, ITGB5, FAM220A, UBE2R2, SERPINE2, STEAP1B,
STRA6, SH3PXD2A, COL5A3, ABCB9, OTOGL, SOX6, PCDHB15, FGL2, TRIOBP, SLC35F1, CSDE1, CCDC126, NPTX1, FLT1, SCUBE3, CSF1, CUBN, UGP2, CYB5R2, TMEM204, TPMT, CD58, NAPEPLD, ATOX1, MRPS18A,
ETV3L, ITGA1, KCNN4, LINC01465, ATP6V1B2, NAALADL2, PLAT, KCND3, PEA15, ZNF561-AS1, PHLDA2, MELK, CSPG4, RHEB, OLFML2A, CALU, UMAD1, PSRC1, FKBP14, TUBB, UQCRC1, CBX3, TNPO1, ANXA5, UPP1,
VPS37B, TGFBRAP1, MEGF8, SCG2, SMG9, POLR3G, HMCN1, KLF9, CLN8, AGPAT1, PBK, KATNAL1, ACTB, FKBP9, BZW2, IGSF3, YKT6, LSMEM2, FANCB, PDE1C, ZCCHC24, NTM, TMEM171, MBNL2, MAG,
LYPD1, ACVR1, TNFSF4, DISC1, VGF, SMIM29, VPS41, AP3M2, GRIK1, PHF24, ZMAT3, TMED4, VIPR1, C7orf25, GPR155, COTL1, LMNA, MEX3C, CCND1, CNOT4, AMOTL1, BAIAP2L2, LAMA4, ERF, KCNC4,
SARS1, CDKL1, COPS6, ATP10B, SFRP1, FAM20C, ITGB8, SULF1, EHD4, MMP15, ARSB, TMEM263, B3GNT7, FLRT3, PLCB1, HYI, TIMP3, DCLRE1B, IL1RAP, TMEM167B, RIPK1, CNTNAP3, PMEPA1, ASTN2, CDK2AP1,
FAM120B, ZBTB41, VGLL4, TLN1, SPDYE1, TOR1AIP1, ADARB1, MAML3, MAML2, PAQR8, ADGRL4, PPT2, SPRY4, DCTN3, EPDR1, UTP20, PYGB, SAMD5, STK17A, FAM53A, CYP27A1, ADAMTS9, HTR2B, BGN, PMP22,
SH3D19, TPST1, SEC24A, EHBP1, TNFRSF19, ATP1A1, SMURF1, SLC25A40, GGH, ACRV1, LRRFIP2, PCDHGC3, CHST1, BST1, C18orf54, OXSR1, GASK1B, INKA2, SHC1, C5orf15, CD36, SLC35B3, GIPC3, SPATA13, WWP2,
SPTBN5, PPM1F, BTBD3, TNC, RP9, SLITRK6, MAN1A2, NRAS, BMP8B, NFE2L2, WNK4, WASHC4, EXT2, FARP2, STX8, CHADL, ARB2A, DRAP1, PRR11, GNG2, RBM14, PRXL2C, ANKIB1, PLAUR, LOH12CR2,
KIAA0232, B3GALT2, GTF2IRD2B, EMC1, FNTB, RANBP9, COL5A2, PITPNM2, CADM3, KAT2B, DAAM2, CCDC102A, POGLUT3, MGAM, EPS8, LOXL4, ROPN1B, HUS1B, GPR19, SLC67A1-AS, GRIN3A, BIRC2, FAP, CSNK1E, CLASP1,
ROCK2, PHEX, CCHCR1, SEPTIN2, ZBED8L, ACAN, MGAT5, SGCB, TEF, MCF2L, MIDN, C1QTNF2, WDR47, PIGC, DCPS, DAG1, PIMREG, CHL1, OLFM2, TMEM43, HOXA4, B3GLCT, ANKH, HYCC1, GTF2IRD2,
S1PR2, TMX3, TMEM200B, COLGALT2, F2RL2, IFRD1, BRSK1, MPG, FREM1, ZCCHC17, SECISBP2L, LRAT, MTMR6, ARHGAP35, CAPZA1, UBE2D4, APP, SIPA1L2, MPDU1, DDR2, SDCCAG8, VEZF1, NAV3, LPCAT2, BCL2L13,
REP15, BRPF3, BBS12, PIAS2, CFAP58, GATAD1, DHRS3, SNX13, RNF128, C6orf58, CD22, AMPH, SIKE1, COL15A1, FLOT1, CD59, SHISA4, COG6, GALNT13, TRIM38, ZNF613, DDX20, SDE2, TANC1, ZNF713,
PPP1R18, PPP1R15A, CDKN1A, ST8SIA1, L3HYPDH, AGK, CHST14, POU3F2, AHRR, AHCYL1, FRMPD3, FBXO28, LAMB1, RAB13, TNPO3, PI4KB, IKBIP, PTGFRN, ARHGAP5, AHR, SYNE3, CDC50A, INTS12, LOXL2, BLZF1,
FXYD3, KCTD20, ARHGEF10, PKD2, PHTF2, TTF2, FOSL1, BAX, SGO2, SPARC, QKI, PCSK5, OLFML3, MAD1L1, IL11RA, ELK3, INPP5F, FZD1, EGR3, COL9A3, H2AZ2, ADAT1, MEGF9, LPL, PHLDA3,
UBLCP1, MSRA, NOTCH1, PARVA, FHDC1, PLOD1, KDM1B, MED15, NUDT1, IRGQ, FEZ2, RBMS3, ZMYND12, CCDC85B, CCT6A, RNF216, RHOJ, PPP2CB, SERINC5, PSMC3IP, SERPIND1, SEPTIN10, ATOSB, RPS27L, HTR7,
CYREN, FMN2, TMCC2, SUMF2, LRRC66, ZNF655, ECE1, ANGPT1, SPMIP4, SPRY2, AGMO, SMC1B, IQCJ-SCHIP1, KHDRBS3, DEPDC7, ZNF302, ADAMTS17, ERBB3, CHRNB2, THEM4, PTPRZ1, C1orf216, SPTBN1, C3orf70, MRM2,
KIRREL3, NQO1, WDFY2, NCAPG2, CNTNAP3B, EGFL8, PHETA2, IRF4, OTUD7B, TMEM17, CHST2, TXNRD1, POFUT2, RNF180, PCDHB6, MOK, GNAI3, SH3KBP1, SSR1, MOXD1, SCG3, CCDC9B, PAM, RNF145, AEBP1,
KIRREL1, LZTS1, PRMT2, CLMN, PARVB, CDK5R2, CD96, EIF4G2, OSGIN1, PRKAG2, DUSP4, ABL2, SOX2, MACIR, GAGE12G, BCL2L2, VAMP5, UFM1, TRAM2, CARD19, MPRIP, GAGE12F, LRP12, RNF125, AP2S1,
NFIC, ZNF69, TTYH3, ARK2N, CASQ2, C11orf68, CDK5RAP2, DEPDC1, HMGXB4, MMP16, GNG12, HDAC9, TULP3, ETV5, ETV1, TNIK, LRP8, PCDHA1, CDKAL1, TRIP6, RAB14, NTRK2, SKIC3, CHST6, COXFA4,
SERPINB2, KIAA1549L, CKLF-CMTM1, IHO1, SRPX, UTRN, SLC26A6, LCTL, UXS1, COL4A2, SLC4A3, ALDH1A3, MAP3K11, GPX1, TPM3, ABLIM3, PTTG2, NDE1, NFASC, DPY19L4, PRRX1, GNB2, TAFA3, TCEAL6, GALT,
TFAP2C, PTPRJ, GRIK2, ARF4, COL4A1, SNRNP27, HOXC9, NCK2, BPGM, BACH1, ATPAF2, DKK3, LMO3, OSTM1, RAC1, CDC42EP4, E2F7, HPCAL1, NCKIPSD, CFAP97, SKA3, TLN2, SLC15A3, PCDHA6, SCN8A,
CCNJL, MOSPD2, GFRA1, TMEM126A, B3GALT1, PER3, MINDY4, FXYD1, HEY1, KIAA1755, RAP1A, GAGE10, SH3BP4, CADM1, NHSL1, PACRGL, GDAP2, SEC61A1, SGCD, GLI2, BACE2, SPOCK1, RND3, MYL12A, CDH19,
CCDC71L, ZNF575, STRIP1, ZNF611, ADPRM, SHISAL1, UBN1, TUBB2A, PAFAH2, TRPM8, KCNJ10, LRRC15, GNL1, NR4A2, LRRTM2, FCRLA, CYGB, SPP1, HIPK1, ITGA3, GAGE2E, PTPRG, MAP2, SOCS5, ARHGAP42,
TMEM178B, ACTN1, TSPAN11, HOOK3, KCNE4, NEIL2, PRKD1, SPATA9, AGBL3, SMIM13, FAM3C, CDCA4, FAM89A, GAGE1, SLC35A5, AFAP1, CD109, HBEGF, ZFR, FMNL2, CCN2, GAGE2D, PCDHGA1, LIN7C, RGP1,
CCDC3, LHX1, A2M, AARS2, SHROOM2, AEN, ADAM17, ASAP2, SYT1, ANKRD50, RAI1, FKBP7, SHROOM4, SLC23A2, ACTN4, LRRC4B, SEC31A, FXYD5, KLHL36, RPS19BP1, PACSIN2, CAPN14

Low expression (942):
GGT2P, ABCC6, CES3, SLC15A4, RPH3AL, PLAC8, AMER1, NT5C2, PNP, BTAF1, FBXL15, EIF2A, APRG1, NUTM2D, GLUD1, KAT6B, TPRG1L, NUTM2B, SCAF11, KDM8, MTPAP, AGAP5, FRAT1, RHBDL1, INSR,
ZNF48, ZNF33A, HSPA14, CEP104, BORCS7, LETMD1, PPIF, PSD, CDK11A, DNAJC11, NADK, PPHLN1, NUTM2A, NDUFB6, NSMCE1, FRAT2, ZCRB1, MCRS1, AKAP17A, DDX18, EDRF1, RABGGTB, PBLD, PPRC1, INTS11,
CCDC106, RPS24, TIMM23, BAG1, IKZF5, POLR3A, WASHC2A, AGAP7P, RPL22, HERC1, BMS1, MAF1, RSPO1, SUPV3L1, ZC3H12B, ATF1, OGA, AGAP6, SPDYA, WRAP73, C17orf75, COX14, C2orf15, BCCIP, ATP5MK,
PMEL, ABRAXAS2, LAS1L, RPS6, CHCHD1, CACUL1, ABCC1, PABPC4, OTUD5, NUDT5, MCMBP, NHERF1, CAMK2G, RBM17, CTSZ, SAC3D1, WASHC2C, IDE, ANAPC15, COX15, RPAP3, ATP5F1C, GHITM, RSRP1, KLHDC4,
SASS6, ZNF511, ANKRD36C, DPH5, SCRN2, FRA10AC1, TPT1, ERP29, LCOR, SHLD2, CERS5, GSDMB, COMTD1, REM2, DUOX2, ISL2, AS3MT, BORCS7-ASMT, CLEC4A, HSPB8, RDH16, CD27, HAL, SYTL1, CAMK1D,
ARHGAP27, MRPL20, DGKE, NPHP4, KLC4, PPA1, VDAC2, TIMM23B, EEF1B2, PARG, RPL5, PYGM, BCL2L11, NOL9, CCDC69, CDC123, DPM3, C1orf174, PRKCI, PANK4, LARP4, ZC3H8, BAG2, KDM4C, CALML4,
NOP10, MAP3K8, ANKRD36, CAMTA1, SH3GLB2, TFAM, SETD9, SIAH2, AKR1A1, TSEN54, NOLC1, NFX1, RNPC3, CPEB3, KIAA1958, SIRT1, SSU72, AKAP8L, ATP5IF1, TIAL1, RCL1, COMMD2, TRIM52, TUBGCP2, TTLL11,
ZBTB48, RPLP0, SLC25A36, MMS19, TUBA8, RBKS, COX7B, SERP1, DDX23, TRMT13, WDR86, FAM24B, SMPDL3B, ACRBP, CUZD1, CABYR, TP73, MGARP, TTC12, ZNF736, DNAAF1, ECT2L, LDHD, SLC49A3, DSC2,
ZC4H2, MARCHF5, LRRC47, RPP38, FIBP, MAPKAPK3, PUS7L, TM7SF2, SPRN, CPTP, AGAP4, MARCHF8, AUH, YAF2, ASB8, SEC24C, ZMYND10, PLEKHJ1, BCDIN3D, MTRNR2L8, RPS21, GPD1, PTEN, IPMK, CAMKMT,
TPPP, MELTF, UCP2, ANKZF1, LTA4H, ZDHHC16, ATG2B, ACSF2, PNPLA7, VPS13A, IK, GID8, ZCCHC8, CLHC1, PHF13, PROB1, GDI2, ANAPC16, LARP4B, UBR2, NCOA4, COQ7, WDR37, CAMLG, DCAF4,
NR2C1, DDX50, C8orf44, PANK1, SLC71A1, AFMID, NDUFA2, IER5, SAR1A, HNRNPA1, AGAP9, SLC25A28, TXLNG, TP53INP1, TMEM187, ATAD3B, ARMH3, DDX21, ASCC1, GTPBP4, CCDC6, OTUD3, PDCD11, LIMK2, EXOSC1,
NDUFAF6, S100A1, PDK1, MRPS16, KANSL2, MCM2, CISD1, UNC13D, SYNGR2, CCNT1, DENND4C, CCAR1, CFAP53, ATXN3, PGAM1, ANXA7, WAPL, CHD6, SMIM12, NUTM2E, DLL4, CDH26, SH2D4A, KCNH2, NOS3,
ADAM32, C8orf44-SGK3, KCNJ11, CCDC73, FAAH2, RAB39B, NKPD1, PRSS8, MYO7A, MYLK3, SLC12A5, YWHAH-AS1, SLC35G2, EIF3A, CBR4, EIF4EBP2, PPP3CA, FAM162A, RPLP1, NPEPPS, ANKHD1, NSUN6, BPTF, VPS26A, WBP1L,
SFXN4, MBTD1, TAF1D, ZNF33B, RPS17, ARF3, PTRHD1, TAS1R3, CDK5RAP1, MPZL1, COQ10A, ESRRA, NDST2, MAST1, PTBP2, FBH1, PTCD3, NANOS1, SLK, MRPS25, DBT, CMIP, VPS51, NSMCE4A, CDK3,
QARS, ATPSCKMT, AMPD3, MSS51, MAPKAPK2, HMGCS1, PGD, NECAB3, PCGF5, DUS2, APTX, LDB1, GOLGB1, CCDC13, ECHS1, LENG8, ARRDC1, GCH1, CNOT2, SETDB1, IMP3, MPC2, PAIP2, NADSYN1, UPF2,
RNF10, ACADSB, LRSAM1, ACTR1B, ADPRS, LRPPRC, AGAP10P, MICU1, TRUB1, ZRANB1, KCNIP2, SUFU, PCGF6, LHPP, GEMIN8, ATOSA, CD14, CWF19L1, CRLF1, FAM53B, ZNF451, CUTC, IDI1, SLC2A12, GGTLC3,
CTF1, HSD11B2, HSH2D, MTARC1, SMCO3, CFD, EFHB, NMNAT3, ABTB3, CDKN2B, LCN12, NCF2, IRAK3, HAVCR2, HPGD, IGSF9, MKRN3, ZNF321P, RARRES2, PPP1R3C, LPAR5, CHRM4, DNAH3, PITX1, KCNK12,
GMPR2, NSUN5, SLC11A2, PIN4, CCDC18, KRTCAP3, MKNK2, LYZ, FAM229A, HIGD2A, SIN3A, DOC2A, MASP2, DHRS2, RPS27A, MAP2K7, FAM149B1, ADORA2A, IL4R, ATP5MJ, TOPORS, PABPC1, OCEL1, HNRNPF, EML5,
ZNF653, GLMN, PRDX3, SLFNL1, HPS3, ECD, KHDRBS1, KMT2D, ATAD3C, UROS, USP3, PCBD2, TSPYL1, TMEM186, RPS9, UBALD1, MAT2A, CD160, UBE2NL, CCDC125, STAU2, MGA, MYADM, ABCD3, UBE2J2,
ASS1, CCDC186, RPL3, ALDH2, ZNF248, SEC61B, RPAP2, TMT1A, TMEM236, RPL41, ZHX1, MED18, PPOX, ASMTL, CDK11B, PARP11, MXD1, FLVCR1, PDSS1, RGPD2, GDPD5, CNNM3, ZNF823, MYL5, AHCY,
LPCAT4, PTPMT1, SLC25A6, CAPG, SOD2, TSGA10, SMU1, DNAJC9, ZBTB3, CHMP4B, YME1L1, PGAM4, FAM217B, EFCAB10, ADK, SENP1, BTBD8, COQ8A, CNNM2, TRMT10A, TOB1, TRIM25, COX5A, RPL39, RAB25,
PROM1, GOLGA6A, RPGRIP1, TMEM92, FOXO6, LINC02901, RHBDL2, LRRC19, AMY1A, CAMSAP3, ZNF66, PLXDC2, GRIN3B, CCR7, SIDT1, ZAP70, MAFA, MGMT, LRRC61, TUBB8, MEGF6, AMY1C, CDH23, PRDX1, DNAJC21,
SWT1, EIF4B, GLRX3, PXMP2, ATAD3A, SLC16A13, NBEAL2, XPNPEP1, TOMM70, PDCD7, DNTTIP2, AP3M1, LRRC20, MRPL11, RGPD1, ORMDL3, NOC2L, DHRS1, UCK2, PPP2R5A, ZSCAN5A, MRPL34, SPATA24, CHTOP, HNRNPA1L2,
MRPL16, CATSPER3, RTN3, ANAPC1, PRXL2B, ALDH18A1, ISG15, C17orf100, ZNF552, BUB3, RRAGB, PIM2, MMP23B, CNPPD1, TMBIM6, NDUFA1, CDC7, RIDA, AUTS2, ANKRD16, MSL2, GALM, DIS3L, GYS1, AKAP1,
CALHM2, PHKA2, COX5B, TAMM41, IL23A, CCNY, DGLUCY, RPL36A, RMND5A, RAD9A, RNF122, STN1, AKAP19, AK9, LSS, TMEM266, CREG1, C10orf95, PIK3IP1, SMCO4, CEBPA, FASTKD1, LRBA, ABHD17B, MUC20,
CCDC88C, PRICKLE3, RBM8A, UNC5CL, DENND10, RNFT2, TOR3A, ZFC3H1, SFXN2, MCU, MPST, KLHDC2, MPI, FMR1, BLCAP, SELENOT, PUSL1, PCBP2, SAMD1, POLL, RABGAP1L, API5, AGPS, ARHGAP19-SLIT1, GALR2,
LILRB3, CDC50B, IFNLR1, SACK1E, SLC44A4, MYL11, P2RY2, RPL3L, SIX2, AMY1B, DLEC1, CYBB, SLC3A1, KLHDC9, TMEM74B, FAM209A, ADCY10, TMPRSS6, MKRN2OS, SH2D6, USH2A, NFE2, ANXA8L1, RPS4Y1, TMED5,
RAPGEF1, FAM185A, WDR11, MTRNR2L12, PLA2G4B, RNF113A, DNAH17, ENOSF1, FZD5, MRPL27, HAUS6, CBFA2T2, ZC3H12A, PPP2R2D, STX1B, ATE1, WDSUB1, EPB41, ZNF652, EIF4A2, PLCXD2, SSBP3, TARS2, ARID2, GRK2,
GLUD2, RBM38, MAPK13, RUFY3, EFL1, COX7A2L, DARS1, DTWD2, RPL36AL, FRS3, NDUFV1-DT, SRSF5, BRD10, ZBTB39, PPWD1, KHK, H3C10, TMOD4, SEC23IP, AGMAT, NBPF12, DCAF6, PIH1D1, PARS2, UBE2D1,
SPINT2, DVL1, SOS1, RPS20, SMAD6, THOC3, ARID3B, PHKB, GTF2B, TRPV3, RALGPS1, CDNF, RAB18, MLLT10, CCNL2, AAMP, TRERF1, GPHRB, SPON2, FIG4, WDR6, DAZAP2, GNB1L, NUDT7, HEXD,
IL17RB, RPS3, PM20D2, TATDN1, MLANA, CPNE1, PLA2G6, PRPF18, CDK7, NRBF2, GGT1, POLG2, IGFLR1, HNRNPH2, ZNF487, C1orf54, AURKAIP1, RPSA, TAF5, PTPRE, BRWD1, ZSWIM3, PITX1-AS1, WDR55, LRG1,
NPC1L1, SPDEF, MEIG1, HPD, NUP210L, ESPNL, CFAP73, IKBKE-AS1, CHRM5, SLC2A5, HEYL, SMCO2, ANXA8, MAP3K15, FITM1, NOTUM, ARHGAP8, ZBED10P, CDHR5, MAT1A, MID2, KLK14, USHBP1, SLC17A9, APBB1IP,
USP49, HEBP2, PARL, PPM1B, SLC25A16, CDC37L1, ATAD1, C20orf144, PDHA1, POLD1, EIF2S3, TOR2A, ZNF644, DMAP1, HPS6, ZNF165, ZHX1-C8orf76, SLC29A3, GRPEL1, MIB2, TWNK, ALG2, DLX4, CHD2, SRSF2,
DDI2, EIPR1, HECTD4, NPRL2, SS18L2, KLHDC3, DDX46, OFD1, TTC39A, RPS15A, ST6GALNAC4, GOLPH3L, RPS29, RPL4, CHUK, RAB40B, KLHL26, R3HCC1L, CLPX, VPS35, MRPS9, SWSAP1, UQCRFS1, HDHD3, FBL,
STOX1, RER1, UBE2O, PRCC, OSBPL9, NKRF, TPR, RPS4X, UQCRB, SLC25A39, TPRN, PITPNM1, CRACR2B, TSSK3, CRACR2A, C15orf61, MRPS22, POLR2H, GPX4, CS, SLU7, PARD6A, NFKBIA, RPL10, RRP12,
H2BC6, C1orf50, DPM1, BLOC1S2, DCAF5, FAM161A, RIC1, RHEBL1, RBBP7, ZNF267, RPS6KL1, RPS28, ASB13, RPS5, ENKD1, TMEM106C, HLTF, SLC38A2, SCAP, MSH2, PCCB, ZNF143, MRPL43, FAM117B, GTPBP6,
CPSF1, RFESD, CFAP92, TNFSF15, ZIC5, DRD4, RBP4, SYNPO2L, FLT4, ESPN, RNLS, GBP5, EYA2, ZSCAN5B, PYCARD-AS1, CC2D2B, ALB, AFF2, ALOXE3, CSF2RA, SACK1A, PROC, GPR37L1, FNDC8, KCNV2,
BEST4, NXF3, PALMD, VAV1, ABCA4, EPN3, ALOX5, LILRA6, FAM110C, CPZ, MPV17L, RBM39, ZNF436-AS1, TMEM80, MIR1199, HELLS, NSDHL
